Organism: Homo sapiens
Source: Gene Ontology annotations
Aspect: biological process
Evidence codes: IBA biological aspect of ancestor; IDA direct assay; IMP mutant phenotype; NAS non-traceable author statement

Genes annotated directly (10):
- ELL (elongation factor for RNA polymerase II): involved in, IMP PMID:23932780
- ICE1 (interactor of little elongation complex ELL subunit 1): involved in, IMP PMID:23932780; IBA
- ICE2 (interactor of little elongation complex ELL subunit 2): involved in, IMP PMID:23932780; IBA
- POLR3B (RNA polymerase III subunit B): involved in, IDA PMID:35637192; IBA
- SNAPC1 (small nuclear RNA activating complex polypeptide 1): involved in, NAS PMID:36369505; IBA
- SNAPC2 (small nuclear RNA activating complex polypeptide 2): involved in, NAS PMID:36369505
- SNAPC3 (small nuclear RNA activating complex polypeptide 3): involved in, NAS PMID:36369505; IBA
- SNAPC4 (small nuclear RNA activating complex polypeptide 4): involved in, NAS PMID:36369505; IDA PMID:9418884; IBA
- SNAPC5 (small nuclear RNA activating complex polypeptide 5): involved in, NAS PMID:36369505; IDA PMID:9732265
- ZC3H8 (zinc finger CCCH-type containing 8): involved in, IMP PMID:23932780

Complexes and other annotated entities (2):
- DNA-directed RNA polymerase III complex, POLR3G variant: involved in, IDA PMID:34675218
- SNAPc snRNA activating protein complex: involved in, NAS PMID:36369505

GO term: snRNA transcription by RNA polymerase III
The synthesis of small nuclear RNA (snRNA) from a DNA template by RNA Polymerase III (Pol III), originating at a Pol III promoter.
Identifier: GO:0042796
Synonyms: snRNA transcription from Pol III promoter; snRNA transcription from RNA polymerase III promoter
Parent terms: is a transcription by RNA polymerase III; is a snRNA transcription
